Organism: Homo sapiens
Source: GenCC gene-disease validity submissions

Genes (3):
- PRPF8 (pre-mRNA processing factor 8): limited (autosomal dominant, G2P) PMID:28707069
- GLIS1 (GLIS family zinc finger 1): limited (autosomal recessive, PanelApp Australia) PMID:34385434
- ANGPT1 (angiopoietin 1): moderate (autosomal dominant, Ambry Genetics)

Disease: glaucoma
Identifier: MONDO:0005041
